# ischemia

Organism: Mus musculus
Source: PTMsigDB
Category: disease-associated sites curated by PhosphoSitePlus

Proteins with sites that go up (4):
- Golga3 (golgin A3): S385 up; S174 up; PMID 17888676
- Oxsr1 (oxidative-stress responsive 1): T185 up; PMID 26069258
- Slc12a2 (solute carrier family 12, member 2): T205 up; T196 up; T200 up; PMID 26069258
- Stk39 (serine/threonine kinase 39): T236 up; PMID 26069258
